Organism: Bos taurus
Source: Gene Ontology annotations
Aspect: biological process
Evidence codes: IDA direct assay; IEA electronic annotation; ISS sequence or structural similarity

Genes annotated directly (2):
- PRL (prolactin): involved in, IDA PMID:25212395
- YTHDF2 (YTH N6-methyladenosine RNA binding protein F2): involved in, ISS; IEA

Further genes annotated to more specific terms (2):
LOC100126230 PTGS2

GO term: regulation of meiotic cell cycle process involved in oocyte maturation
Any process that modulates the frequency, rate or extent of meiotic cell cycle process involved in oocyte maturation.
Identifier: GO:1903538
Parent terms: is a regulation of cell cycle process; is a regulation of reproductive process
Regulates: regulates meiotic cell cycle process involved in oocyte maturation
Child terms with annotated genes: positive regulation of meiotic cell cycle process involved in oocyte maturation (2)
